Disease: late-onset Steinert myotonic dystrophy
Species: Homo sapiens
Database: GenCC gene-disease validity submissions
Identifier: MONDO:0035650

Genes (1):
- DMPK (DM1 protein kinase): supportive (autosomal dominant, Orphanet) PMID:31326502
